SLC17A2 (Homo sapiens): relations recorded in MSigDB transcription factor motif sets

SLC17A2 has its expression controlled by HNF1A; LEF1; MYC; MYCN; PGR; TCF4.